Organism: Homo sapiens
Source: Harmonizome dataset Pathway Commons Protein-Protein Interactions
Set type: interacting protein
Association: protein-protein associations from low-throughput or high-throughput protein-protein interaction data
Measurement: association by data aggregation

Genes (304):
ACACA, ACAT2, ACSL4, ACSS2, ACTA2, ACTB, ACTG1, ACTN1, ACTN4, AGL, AGR2, AHNAK, AIMP1, ALYREF, ANP32B, ANPEP, ANXA11, ANXA2, ANXA7, AP1B1, AP2B1, AP3D1, AP3S1, APEX1, ARCN1,
ARF1, ARFGEF2, ARHGAP1, ARHGDIB, ARL2, ARRB1, ASAH1, ATP6V1A, ATP6V1B2, ATP6V1C1, ATP6V1E1, ATP6V1H, AXIN1, BABAM2, BAG6, BPNT1, BZW1, BZW2, C11ORF48, C11orf58, CAND1, CAPG, CAPZA1, CAPZA2, CAPZB,
CASP10, CASP3, CBS, CCDC22, CD46, CD9, CES2, CFL1, CHMP2A, CLTA, CLTC, CLTCL1, COASY, COG1, COG4, COG6, COMMD5, COPA, COPB1, COPB2, COPG1, COPG2, COPS2, COPS3, COPS4,
COPS5, COPS6, COPS7A, COPS7B, COPS8, COPZ1, CSE1L, CSK, CUL2, CUL3, CUL4A, CYFIP1, DCTN2, DNAAF5, DNM1L, DNM2, DRG1, DSTN, DTYMK, DYNC1H1, ECPAS, EFHD2, EHD1, EHD4, ELMO1,
ENO1, ENO3, EPB41L2, ESYT1, EXOC4, EZR, FANCD2, FANCI, FASN, FCSK, FERMT2, FIG4, FLAD1, FLNA, FLNB, FLNC, FNTA, FNTB, FTO, FUBP1, G6PD, GAPDH, GBE1, GBP1, GDI1,
GLMN, GNE, GPA33, GPN1, GSK3B, HMGB1, HUWE1, IFIH1, IFRD1, IKBKE, ILF3, IPO4, IPO5, IQGAP1, IQGAP2, IQGAP3, KHDRBS1, KIF5B, KLC1, KLC4, KNTC1, KPNB1, LAP3, LASP1, LDHA,
LDHB, LGALS4, LTN1, MAP7, MAPK1, MAPK3, MAPK8, MAVS, METAP2, MINPP1, MROH1, MSN, MVB12A, MX1, MYG1, MYH11, MYH14, MYH9, MYL12B, MYL6, MYL6B, MYO1B, MYO1C, MYO1E, MYO1F,
MYO6, NADSYN1, NANS, NAP1L1, NCAPG, NCKAP1, NEDD4, NHERF1, NHLRC2, NPEPPS, NPM1, NTPCR, OLA1, OSBP, OXSR1, PAICS, PCBP1, PCNA, PDCD10, PDCD6, PDIA3, PDXK, PFKFB2, PFKL, PFKM,
PFKP, PHGDH, PIP4K2C, PKM, PLA2G4A, PLAA, PLCB3, PLCD3, PLEC, PLEK2, PLIN3, PLS1, PPIA, PPIB, PPL, PPP1CA, PPP2R1A, PPP2R2A, PPP5C, PRDX1, PRKCA, PRKDC, PRPS2, PTER, PYGB,
RAB10, RAB11A, RAB11B, RAB15, RAB5B, RAB5C, RAB7A, RAC1, RAC2, RACK1, RAN, RCC2, RDX, RIGI, RSU1, SART3, SCP2, SEC23A, SEC31A, SELENBP1, SEPTIN2, SEPTIN7, SEPTIN9, SERBP1, SERPINB1,
SERPINB6, SET, SETD3, SGTA, SH3GL2, SMG1, SMS, SNX1, SNX2, SPTAN1, SPTBN1, SRP14, SRP68, SRP72, ST13P4, STARD10, STAT1, STAT3, STIP1, STRN3, STX3, SUPT16H, TAGLN2, TALDO1, TFRC,
TLN1, TMPO, TNPO1, TP53I3, TPM3, TPT1, TRIM28, TTC39B, UBA1, UBC, UBE2O, UBQLN1, UBQLN2, UBXN1, UNC45A, USO1, VAC14, VPS35, VSNL1, WDR11, WNK1, XPO1, XPO4, XPO5, XPO7,
XPOT, YWHAB, ZW10, ZWILCH

Set: DAK
triokinase/FMN cyclase. This gene is a member of the family of dihydroxyacetone kinases, which have a protein structure distinct from other kinases. The product of this gene phosphorylates dihydroxyacetone, and also catalyzes the formation of riboflavin 4',5'-phosphate (aka cyclin FMN) from FAD. Several alternatively spliced transcript variants have been identified, but the full-length nature of only one has been determined. [provided by RefSeq, Jul 2008] (NCBI Entrez Gene Database, 26007)
Link: http://www.ncbi.nlm.nih.gov/gene/26007
